GO term: DNA-binding transcription factor activity
Species: Homo sapiens
Database: Gene Ontology annotations
Description: A transcription regulator activity that modulates transcription of gene sets via selective and non-covalent binding to a specific double-stranded genomic DNA sequence (sometimes referred to as a motif) within a cis-regulatory region. Regulatory regions include promoters (proximal and distal) and enhancers. Genes are transcriptional units, and include bacterial operons.
Identifier: GO:0003700
Synonyms: DNA binding transcription factor activity; gene-specific transcription factor activity; sequence-specific DNA binding transcription factor activity
Parent terms: is a transcription regulator activity
Child terms with annotated genes: DNA-binding transcription factor activity, RNA polymerase II-specific (1347); DNA-binding transcription activator activity (466); DNA-binding transcription repressor activity (313); ligand-modulated transcription factor activity (60)
Aspect: molecular function
Further genes annotated only to more specific terms: 719
Evidence codes: IBA biological aspect of ancestor; IC inferred by curator; IDA direct assay; IEA electronic annotation; IGI genetic interaction; IMP mutant phenotype; ISS sequence or structural similarity; NAS non-traceable author statement; TAS traceable author statement

Genes annotated directly (400):
- AHDC1 (AT-hook DNA binding motif containing 1): enables, IDA PMID:35585237
- AHR: enables, IDA PMID:11782478; IDA PMID:28602820; NAS PMID:9170146
- AR: enables, IDA PMID:11477070; IDA PMID:15572661; IEA
- ARNT: enables, TAS PMID:10777486; TAS PMID:1317062; IDA (part of negative regulation of inflammatory response; has input IL10RA) PMID:29454749; IEA
- ASCL1: enables, IDA PMID:10903890; IEA
- ATF1: enables, TAS PMID:2196176; TAS PMID:8401579; IEA
- ATF2 (activating transcription factor 2): enables, IDA PMID:8798441; IEA
- ATF3: enables, IGI with DDIT3 (has input TNFRSF10B) PMID:24939851; IEA
- ATF4: enables, IDA PMID:11960987; TAS PMID:12689582; IDA PMID:15109498; IDA PMID:23123191; 3 more
- ATF5: enables, IDA PMID:20654631; IEA; ISS
- ATF6: enables, TAS PMID:10564271; IDA (part of positive regulation of transcription by RNA polymerase II) PMID:11163209; TAS PMID:9271374; IEA
- ATF6B: enables, IDA (has input HSPA5) PMID:11256944; TAS PMID:8586413; IEA
- ATF7: enables, NAS PMID:1694576; IEA
- ATOH1: enables, TAS PMID:8872459
- ATOH8: enables, IDA PMID:24236640; IEA; IBA
- BARX1: enables, NAS PMID:10995576
- BATF: enables, TAS PMID:8630063; IEA; ISS
- BATF3: enables, TAS PMID:10878360; IEA
- BCL6: enables, IMP PMID:15577913
- BHLHE40: enables, NAS PMID:9240428
- BMAL2: enables, NAS PMID:11018023; IDA PMID:12055078; IEA
- CDX1: enables, IBA; IEA
- CDX2 (caudal type homeobox 2): enables, TAS PMID:9459001; IBA; IEA
- CEBPA: enables, IDA PMID:11242107; IDA PMID:12695546; TAS PMID:1535333; IDA PMID:15664994; 2 more
- CEBPB: enables, NAS PMID:10821850; IEA
- CLOCK: enables, TAS PMID:10198158; IEA; ISS
- CRAMP1: enables, IDA (has input H1-4; occurs in histone locus body) PMID:40516528; IDA (has input H1-5; occurs in histone locus body) PMID:40516528; IDA (has input H1-3; occurs in histone locus body) PMID:40516528; IDA (has input H1-2; occurs in histone locus body) PMID:40516528; 4 more
- CREB1: enables, IDA PMID:8798441; IEA
- CREB3: enables, IDA PMID:10675342; IDA PMID:20141198; IEA
- CREB5: enables, IDA PMID:8378084; IEA
- CREBL2: enables, TAS PMID:9693048; IEA
- CRX (cone-rod homeobox): enables, NAS PMID:9390563; IEA; ISS
- CSRNP1: enables, IEA; ISS PMID:17726538
- CSRNP2: enables, IEA; ISS PMID:17726538
- CSRNP3: enables, IEA; ISS PMID:17726538
- CTCF: enables, IDA PMID:8649389; IDA PMID:9591631; IBA
- DDIT3: enables, IDA (has input TNFRSF10B) PMID:15322075; IGI with ATF3 (has input TNFRSF10B) PMID:24939851; IDA (part of integrated stress response signaling; has input GDF15) PMID:30639358; IDA PMID:30639358; 3 more
- DLX2: enables, TAS PMID:1354641
- DLX3: enables, TAS PMID:9467018
- DLX4: enables, NAS PMID:11069021; TAS PMID:8975708
- DLX6: enables, TAS PMID:7907794
- DMTF1: enables, NAS PMID:10095122
- E2F1: enables, TAS PMID:11418595; IDA (has input MT1G) PMID:15731768; IEA
- E2F2: enables, NAS PMID:8246995; IEA
- E2F3: enables, TAS PMID:8246996; IEA
- E2F4: enables, IDA PMID:11418595; IEA
- E2F5: enables, NAS PMID:7892279; IEA
- E2F7: enables, IMP PMID:22903062; IEA
- E2F8: enables, IMP PMID:22903062; IEA
- EGR1: enables, IDA PMID:12560508; IEA
- EGR2: enables, IDA PMID:14532282; IEA
- EGR3: enables, TAS PMID:1906159; TAS PMID:9731539; IEA
- EGR4: enables, NAS PMID:1584812
- ELF1: enables, IDA PMID:14970218; IEA
- ELF2: enables, IDA PMID:14970218; IEA
- ELF3: enables, TAS PMID:10821850; IEA
- ELK1 (ETS transcription factor ELK1): enables, IDA PMID:14970218; IEA
- ELK3: enables, NAS PMID:7851904; IEA
- ELK4: enables, NAS PMID:7851904; IEA
- ESR1: enables, NAS PMID:12552091; IEA
- ESRRA: enables, IDA PMID:21190936; IEA
- ETS1: enables, IDA (has input MMP1; has input BCL2) PMID:10698492; IEA
- ETS2: enables, NAS PMID:8596630; IEA
- ETV1: enables, TAS PMID:7700648; IEA
- ETV5: enables, IDA (has input DHRS2) PMID:19443906; TAS PMID:8152800; IEA
- ETV6: enables, TAS PMID:7761424; IEA
- EVX1: enables, TAS PMID:1684419
- FLI1: enables, TAS PMID:10891501; IEA
- FOS: enables, IMP PMID:10704222; IDA PMID:9732876; IEA
- FOSL1: enables, TAS PMID:10918580; IEA
- FOSL2: enables, TAS PMID:8954781; IEA
- FOXA1: enables, TAS PMID:8652662; IEA
- FOXA2: enables, IDA PMID:12124776; IDA PMID:12911579; IDA PMID:9931457; IEA
- FOXA3: enables, IDA PMID:12695546; TAS PMID:7739897; TAS PMID:9369482; IEA
- FOXC1: enables, IDA PMID:11179011; IDA PMID:11782474; IDA PMID:14506133; IDA PMID:14578375; 11 more
- FOXD1: enables, TAS PMID:8702877; IEA
- FOXD2: enables, TAS PMID:9403061; IEA
- FOXD4: enables, TAS PMID:9325056; IEA
- FOXE1: enables, IDA PMID:9697705; IEA
- FOXE3: enables, IDA PMID:10652278; IDA PMID:25504734; TAS PMID:8825632; IEA
- FOXF2: enables, IDA PMID:9722567; IEA
- FOXH1: contributes to, IDA PMID:17438144 | enables, IEA
- FOXI1: enables, IDA PMID:19214237; IEA
- FOXJ1: enables, NAS PMID:9073514; IEA
- FOXK1: enables, IDA PMID:29861159; IDA PMID:30700909; IEA
- FOXK2: enables, NAS PMID:12402362; IEA; ISS
- FOXL2: enables, NAS PMID:11175783; NAS PMID:12471206; IEA; ISS
- FOXM1: enables, IDA PMID:10523841; IDA PMID:9032290; TAS PMID:9441747; IEA; 1 more
- FOXN2: enables, TAS PMID:1639393; IEA; IBA
- FOXO1: enables, IDA (part of positive regulation of gluconeogenesis; directly positively regulates transcription coactivator activity) PMID:17024043; IMP PMID:31063815; IEA
- FOXO3: enables, IDA PMID:14734530; IDA PMID:30513302; IEA
- FOXO4: enables, IDA PMID:10783894; IEA
- FOXP2: enables, IDA PMID:18987363; IEA
- FOXP3: enables, NAS PMID:11138001; IDA PMID:11483607; IDA (part of regulatory T cell differentiation; occurs in induced T-regulatory cell; occurs in nucleus) PMID:32644293; IEA
- FOXS1: enables, TAS PMID:9325056; IEA
- GABPA: enables, TAS PMID:7590737; IEA
- GATA1: enables, IDA PMID:2467208; IEA
- GATA2: enables, IDA PMID:15016828; IDA PMID:20206639; IEA
- GATA3: enables, IDA PMID:19232384; IMP PMID:19674970; IDA PMID:19805038; IDA PMID:20189993; 4 more
- GATA4: contributes to, IDA PMID:9312027 | enables, IEA
- GATA5: enables, IDA PMID:14986113; IEA
- GATA6 (GATA binding protein 6): enables, IDA PMID:19497978; IDA PMID:19666519; IEA
- GBX2: enables, TAS PMID:9346236
- GCM1: enables, IDA PMID:15385555
- GLI2: enables, IDA PMID:9557682
- GLI3 (GLI family zinc finger 3): enables, IDA PMID:10077605; IDA PMID:17000779; IDA PMID:17764085; IEA
- GRHL1: enables, IDA PMID:12175488; IEA
- GRHL2: enables, IDA PMID:23254293; IEA; ISS
- GSC2: enables, TAS PMID:9441739; IDA PMID:9700206
- GTF2IRD1 (GTF2I repeat domain containing 1): enables, NAS PMID:10575229; IBA; IEA
- HEY1: enables, IDA PMID:15485867
- HEY2: enables, IDA PMID:15485867; IEA
- HEYL: enables, IDA PMID:15485867
- HIC1: enables, IDA PMID:15231840; TAS PMID:7585125
- HIF1A: enables, IDA PMID:11782478; IDA PMID:15261140; IDA PMID:18658046; IDA PMID:25043030; 2 more
- HINFP: enables, IMP PMID:9540062; IEA
- HNF1A: enables, IDA PMID:11980910; IDA PMID:12530534; IDA PMID:1989880; IEA
- HNF1B: enables, IDA PMID:15509593; IDA PMID:16297991; IEA
- HNF4A: enables, IDA PMID:10330009; IDA PMID:12911579; IDA PMID:16488887; IDA PMID:7615825; 1 more
- HNF4G (hepatocyte nuclear factor 4 gamma): enables, TAS PMID:8622695; IEA
- HOXA5: enables, IDA (has input TP53) PMID:10879542; IDA PMID:16756717; IEA
- HOXB7: enables, NAS PMID:1678287; IEA
- HOXC13: enables, IDA PMID:27506447
- HOXC5: enables, TAS PMID:1346761; IEA
- HOXD9: enables, IBA; IEA
- HSF1: enables, TAS PMID:10821850; TAS PMID:1871105; IEA; IBA
- IKZF2: enables, IMP PMID:39406892; IBA
- IKZF3: enables, TAS PMID:10552935; IBA
- IKZF4: enables, TAS PMID:10978333; IBA
- INSM1: enables, IDA PMID:11842116; IDA PMID:16569215; IDA PMID:18417529; IEA
- IRF1: enables, IDA (part of regulation of transcription by RNA polymerase II; has input TLR3) PMID:28970238; IEA
- IRF2: enables, IDA (part of regulation of transcription by RNA polymerase II; has input TLR3) PMID:28970238; IMP PMID:9540062; IEA
- IRF3: enables, IDA (part of positive regulation of type I interferon production; occurs in nucleus) PMID:36603579; IC (part of cytoplasmic pattern recognition receptor signaling pathway; occurs in chromatin) PMID:8524823; IDA (part of cytoplasmic pattern recognition receptor signaling pathway; occurs in chromatin) PMID:8524823; IDA (occurs in chromatin) PMID:8524823; 3 more
- IRF9: enables, TAS PMID:1630447; IEA
- JUN: enables, IDA (part of release from viral latency; occurs in chromatin; has input UniProtKB:P03206) PMID:31341047; IDA PMID:9732876; IEA
- KLF1: enables, TAS PMID:8924208; TAS PMID:9778250
- KLF10: enables, TAS PMID:9748269
- KLF11: enables, TAS PMID:9748269; IEA
- KLF12: enables, IDA PMID:16615998; IEA
- KLF17: enables, ISS
- KLF2: enables, IDA PMID:21063504; IEA
- KLF3: enables, NAS PMID:10582345
- KLF4: enables, TAS PMID:10431239; IDA (has input TERT; causally upstream of positive regulation of telomere maintenance) PMID:20629177; NAS PMID:9422764; IEA
- KLF9 (KLF transcription factor 9): enables, TAS PMID:1356762; TAS PMID:8051167
- LEF1: enables, IDA PMID:11751639; IDA (part of endothelial cell; has input FN1) PMID:20123964
- LHX1: enables, NAS PMID:9212161; ISS; IEA
- LHX6: enables, NAS PMID:10393337
- LMX1B (LIM homeobox transcription factor 1 beta): enables, IDA PMID:10767331
- MAFA: enables, TAS PMID:12368292; IDA (has input INS) PMID:17941991; IEA
- MAFG: enables, NAS PMID:9286713; IEA
- MAFK: enables, NAS PMID:9150357; IEA; ISS
- MECOM: enables, IDA PMID:19767769; IEA
- MEF2A: enables, IDA PMID:16043483; IEA
- MEF2B: enables, NAS PMID:8575763
- MEF2C: enables, IDA PMID:16043483
- MEF2D: enables, NAS PMID:8575763
- MEOX2: enables, IDA PMID:22206000; IEA
- MESP1: enables, IDA PMID:18297060; IEA
- MLX (MAX dimerization protein MLX): enables, NAS PMID:10918583
- MLXIPL (MLX interacting protein like): enables, NAS PMID:10780788
- MNT: enables, TAS PMID:9184233; IEA
- MSC: enables, TAS PMID:9584154; IEA
- MTF1: enables, TAS PMID:3208749; IEA
- MYCLP1: enables, TAS PMID:2541066; IEA
- MYCN: enables, TAS PMID:3796607; IEA
- MYF6: enables, TAS PMID:2311584
- MYOG: enables, TAS PMID:10329008; TAS PMID:1850513; ISS; IEA
- MYRF: enables, IEA; ISS; IBA
- MYT1: enables, NAS PMID:1280325
- MZF1: enables, NAS PMID:1860835
- NANOG: enables, IDA PMID:16153702
- NANOGNB: enables, NAS PMID:34673265
- NEUROD1: enables, IDA PMID:10545951; IDA (has input INS) PMID:17941991
- NEUROD2: enables, TAS PMID:8816493; ISS; IEA
- NEUROG1: enables, TAS PMID:8816493
- NFAT5: enables, TAS PMID:10051678; IEA
- NFATC1: enables, TAS PMID:10821850; TAS PMID:9506523; IEA
- NFATC2: enables, TAS PMID:8668213; IEA
- NFE2: enables, TAS PMID:7774011; IEA
- NFE2L1: enables, TAS PMID:8248256; TAS PMID:9826775; IEA
- NFE2L2: enables, IDA PMID:20452972; TAS PMID:7937919; IEA
- NFE2L3: enables, TAS PMID:10037736; IEA
- NFIA: enables, NAS PMID:7590749; IEA
- NFIC: enables, IDA PMID:1524678; TAS PMID:7590749; TAS PMID:8710515; IEA
- NFIL3: enables, TAS PMID:7565758; IEA
- NFIX: enables, TAS PMID:7590749; TAS PMID:8340106; IEA
- NFKB1 (nuclear factor kappa B subunit 1): enables, IDA PMID:17426251; IDA (part of non-canonical NF-kappaB signal transduction; occurs in chromatin) PMID:8413223; IEA
- NFKB2: enables, TAS PMID:1760839; TAS PMID:1876189; IEA
- NFYA (nuclear transcription factor Y subunit alpha): enables, TAS PMID:1774067; TAS PMID:2000400; IEA
- NFYB: enables, TAS PMID:1577736; TAS PMID:1774067; IEA
- NFYC: enables, TAS PMID:10446203; TAS PMID:9332362; IEA
- NKX2-1: enables, IDA PMID:16960125; IDA PMID:17220277; IMP PMID:19176457; IDA PMID:7559607; 2 more
- NKX2-5: contributes to, IDA PMID:9312027 | enables, IDA PMID:10948187; IDA PMID:11431700; IMP PMID:11431700; IDA PMID:9858576; 1 more
- NKX2-6: enables, IDA PMID:15649947
- NKX2-8: enables, IDA (has input AFP) PMID:9446603
- NKX3-1: enables, NAS PMID:11137288; IDA PMID:20855495; IEA
- NKX6-2: enables, NAS PMID:11210186; IEA
- NPAS1: enables, TAS PMID:9012850
- NPAS2 (neuronal PAS domain protein 2): enables, TAS PMID:9012850; IEA
- NR1H4 (nuclear receptor subfamily 1 group H member 4): enables, TAS PMID:9223286; IEA
- NR1I3: enables, TAS PMID:8020947; TAS PMID:8114692; IEA
- NR2C2: enables, IDA PMID:10644740; TAS PMID:9006963; IEA
- NR2F1: enables, IDA PMID:10644740; TAS PMID:2739739; IEA
- NR2F2 (nuclear receptor subfamily 2 group F member 2): enables, IDA PMID:9343308; IEA
- NR2F6: enables, IDA PMID:10644740; IEA
- NR3C1: enables, TAS PMID:10903900; IDA PMID:15769988; TAS PMID:7769088; IEA
- NR3C2: enables, TAS PMID:3037703; IEA
- NR5A2: enables, IDA PMID:15205472; IDA PMID:15723037; IDA PMID:16289203; IEA
- PAX2: enables, IMP PMID:11940591
- PAX3 (paired box 3): enables, TAS PMID:9500554
- PAX6: enables, TAS PMID:10441571; TAS PMID:10747901; IEA
- PAX7: enables, IDA PMID:31092906; TAS PMID:9339373; IEA
- PAX8: enables, TAS PMID:10377248; IDA PMID:9388203; IDA PMID:9590296
- PBX1: enables, NAS PMID:10500199; IEA
- PDX1: enables, IDA (has input INS) PMID:17941991; IEA
- PGBD1: enables, NAS PMID:34673265
- PHOX2A: enables, NAS PMID:8661014
- PITX2: enables, IDA PMID:11301317; IDA PMID:15385555; IEA
- PKNOX1: enables, TAS PMID:9143494; IBA
- PLAG1: enables, TAS PMID:9722527
- PLAGL2 (PLAG1 like zinc finger 2): enables, TAS PMID:9722527
- POU1F1: enables, IDA PMID:11301317; TAS PMID:1487156; IDA PMID:9482665; IEA
- POU2F2: enables, TAS PMID:9442393; IEA; ISS
- POU3F1: enables, TAS PMID:8451175; TAS PMID:8662541; IEA
- POU3F2: enables, TAS PMID:7601453; TAS PMID:9482665; IEA; ISS
- POU3F3: enables, TAS PMID:8703082; IEA
- POU3F4 (POU class 3 homeobox 4): enables, TAS PMID:7839145; IEA
- POU4F3: enables, TAS PMID:9506947; IEA
- POU5F1: enables, IDA PMID:16153702; TAS PMID:8088794; TAS PMID:9814708; IEA
- POU5F1B: enables, TAS PMID:1408763; IEA
- POU6F1: enables, TAS PMID:7908264; IEA
- POU6F2: enables, TAS PMID:8601806; IEA
- PPARA: enables, IDA PMID:19955185; IEA; ISS
- PPARD (peroxisome proliferator activated receptor delta): enables, NAS PMID:11551955; IDA PMID:12955147; IDA PMID:15001550; IDA (part of regulation of transcription by RNA polymerase II; part of cellular response to nutrient levels; part of energy homeostasis; occurs in nucleus) PMID:35675826; 1 more
- PPARG: enables, IDA PMID:21035761; IDA PMID:9568715; IEA; ISS
- PRDM1: enables, TAS PMID:1851123; IBA
- PRDM10: enables, IDA (has input FLCN) PMID:36440963; IBA
- PRDM2: enables, NAS PMID:7590293; NAS PMID:8654390
- PRRX2: enables, NAS PMID:11063257
- RARA: enables, IDA PMID:18922886; IDA PMID:20413580; IEA
- RBPJ: enables, TAS PMID:9874765; IEA
- RBPJL (recombination signal binding protein for immunoglobulin kappa J region like): enables, TAS PMID:9929984; IEA
- REL: enables, NAS PMID:8423996; IEA
- RELA: enables, IDA PMID:12048232; IDA PMID:19103749; IDA (has input PPP1R15A; part of canonical NF-kappaB signal transduction) PMID:41747053; IDA (part of non-canonical NF-kappaB signal transduction; occurs in chromatin) PMID:8413223; 2 more
- REST (RE1 silencing transcription factor): enables, IDA PMID:19342457
- RFX3: enables, NAS PMID:8600444; IEA; ISS PMID:20413507
- RHOXF1: enables, NAS PMID:12490318
- RORA: enables, IDA PMID:11053433; IDA PMID:17545671; IDA PMID:18658046; IDA PMID:7926749; 2 more
- RUNX1: enables, IDA PMID:14970218; IDA PMID:9199349; IEA
- RUNX2: enables, NAS PMID:9182765; IEA
- RUNX3: enables, TAS PMID:7607690; IEA
- RXRA: enables, IDA PMID:12037571; IDA PMID:17426122; IEA
- SCAND2P: enables, NAS PMID:34673265
- SCRT1: enables, NAS PMID:11274425
- SEBOX: enables, NAS PMID:34673265
- SIM1: enables, TAS PMID:8812055; TAS PMID:9199934; IEA
- SIM2: enables, TAS PMID:8661114; TAS PMID:9199934; IEA
- SIX1: enables, IDA PMID:19497856; ISS; IEA
- SIX2 (SIX homeobox 2): enables, NAS PMID:10773454; IEA
- SKIDA1: enables, NAS PMID:34673265
- SLC2A4RG: enables, IDA PMID:10825161; IBA
- SMAD1: enables, IDA PMID:9389648; IEA
- SMAD2: contributes to, IDA PMID:17438144 | enables, IDA PMID:9389648
- SMAD3: contributes to, IDA PMID:9111321 | enables, IDA (part of SMAD protein signal transduction) PMID:10823886; IDA PMID:21947082; IMP (occurs in endothelial cell of umbilical vein; has input RNAcentral:URS0000353492_9606; part of negative regulation of miRNA transcription) PMID:32141990; IDA PMID:9732876; 1 more
- SMAD4: contributes to, IDA PMID:17438144 | enables, IDA (part of SMAD protein signal transduction) PMID:10823886; IEA
- SMAD5: enables, IC PMID:33510867
- SMAD9: enables, ISS (occurs in nucleus) PMID:9389648
- SOX1: enables, NAS PMID:9337405
- SOX13 (SRY-box transcription factor 13): enables, TAS PMID:10198172
- SOX15: enables, NAS PMID:8332506
- SOX2: enables, IDA PMID:16153702; IDA PMID:18027866; NAS PMID:7849401
- SOX4: enables, IDA PMID:16631117; IMP PMID:20049565; IMP PMID:30661772; IDA PMID:7706298; 1 more
- SOX5: enables, TAS PMID:8812465
- SOX6: enables, NAS PMID:1614875; IMP PMID:32442410
- SOX7: enables, IDA PMID:19108950; IEA
- SOX9: enables, IDA PMID:10805756; IMP PMID:8640233; IEA
- SP1: enables, IDA PMID:12169688; IDA PMID:12560508
- SPI1: enables, TAS PMID:10867017; IDA PMID:12833137; TAS PMID:2180582; IDA PMID:27506447; 3 more
- SREBF1 (sterol regulatory element binding transcription factor 1): enables, IDA PMID:16407292
- SRF: enables, IMP (has input ACTG2) PMID:18296735; IDA PMID:3203386; IEA
- STAT1: enables, IDA PMID:10820245; IDA PMID:10973496; IDA PMID:23386060; IDA (part of interleukin-9-mediated signaling pathway; occurs in nucleus) PMID:9535918; 1 more
- STAT2: enables, IDA (occurs in chromatin) PMID:31127039; IDA PMID:31127039; IDA PMID:9020188; IEA
- STAT3: enables, IDA PMID:15653507; IDA PMID:16285960; IDA PMID:17344214; IDA PMID:18782771; 7 more
- STAT4: enables, IDA PMID:31562212; IMP PMID:37256972; IDA (part of interleukin-12-mediated signaling pathway; occurs in nucleus) PMID:7638186; TAS PMID:9284918; 1 more
- STAT5A: enables, IDA (part of interleukin-9-mediated signaling pathway) PMID:10919676; IDA PMID:10919676; IDA (part of eosinophil differentiation; part of interleukin-5-mediated signaling pathway; occurs in eosinophil; occurs in nucleus) PMID:12393707; IDA PMID:20974963; 7 more
- STAT5B: enables, TAS PMID:8631883; IEA
- STAT6: enables, TAS PMID:10747856; IDA PMID:8810328; IDA PMID:8816495; IEA
- STOX1: enables, NAS PMID:34673265
- STOX2: enables, NAS PMID:34673265
- TAL1: enables, IDA PMID:19497860
- TBR1: enables, TAS PMID:7619531; IEA
- TBX5: enables, IDA PMID:11431700; IMP PMID:11431700; IDA PMID:12499378; IDA PMID:16332960; 1 more
- TBXT (T-box transcription factor T): enables, NAS PMID:8963900; IEA
- TCF12: enables, IDA PMID:11802795
- TCF15 (transcription factor 15): enables, TAS PMID:8041747; TAS PMID:8825648; IEA
- TCF3: enables, IDA PMID:11509675; IDA PMID:12435739; IDA PMID:2105528; NAS PMID:2493990
- TCF4: enables, IDA PMID:11802795; IDA PMID:2105528
- TCF7L1: enables, NAS PMID:11085512; NAS PMID:1741298
- TCF7L2: enables, IDA PMID:9727977
- TCFL5 (transcription factor like 5): enables, TAS PMID:9763657; IEA
- TEAD1: enables, IDA PMID:18579750; IDA PMID:19324877; IMP PMID:20123905; IEA
- TEAD2: enables, IDA PMID:18579750; IDA PMID:19324877; IMP PMID:20368466; NAS PMID:8702974; 1 more
- TEAD3: enables, IDA PMID:18579750; IDA PMID:19324877; IEA
- TEAD4: enables, IDA PMID:18579750; IDA PMID:19324877; IEA
- TFAP2B: enables, IDA PMID:11505339; IDA PMID:12169688; IDA PMID:16373396; NAS PMID:8661133; 1 more
- TFAP2C: enables, TAS PMID:9113991; IEA
- TFCP2 (transcription factor CP2): enables, TAS PMID:8157699; IEA
- TFDP1: enables, TAS PMID:8405995; IEA
- TFE3: enables, NAS PMID:1685140; IDA (part of lysosome organization; occurs in nucleus) PMID:24448649; ISS
- TFEB: enables, IDA PMID:19556463; NAS PMID:2115126; IDA PMID:21617040; IDA PMID:22343943; 8 more
- TGIF1: enables, TAS PMID:8537382
- TGIF2: enables, NAS PMID:11006116
- THRA: enables, IDA PMID:18052923; IDA PMID:8710870; IDA PMID:9653119; IEA
- THRB: enables, NAS PMID:1618799; IEA
- TP53: enables, IMP PMID:16479015; IDA PMID:18549481; IDA PMID:26334721; IDA PMID:7587074; 1 more
- TP63: enables, IMP PMID:25417702; IEA
- TP73 (tumor protein p73): enables, TAS PMID:10802655; IDA PMID:15678106; IMP PMID:25417702; IEA
- TRPS1: enables, TAS PMID:10615131; IEA
- USF2: enables, TAS PMID:1589769; TAS PMID:8954795; IEA
- VAX2: enables, NAS PMID:10485894
- VDR: contributes to, IDA PMID:17426122 | enables, IEA
- VSX1: enables, NAS PMID:10673340
- WT1: enables, NAS PMID:7862533; NAS PMID:8393820; ISS (has input UniProtKB:P08046)
- XBP1: enables, IDA PMID:11779464; IDA PMID:1903538; IDA (has input ASB11; part of endoplasmic reticulum unfolded protein response) PMID:31387940; IDA PMID:8657566; 1 more
- ZBTB14: enables, IDA PMID:17714511; IEA
- ZBTB17: enables, IDA PMID:12244100
- ZBTB25: enables, TAS PMID:2027750
- ZBTB38: enables, ISS
- ZBTB7A: enables, IDA PMID:17595526; IEA
- ZEB1: enables, TAS PMID:8138542
- ZFHX3: enables, NAS PMID:1719379
- ZFP37: enables, NAS PMID:9585434
- ZFP42: enables, NAS PMID:14688391
- ZGPAT: enables, IDA PMID:19644445
- ZHX1: enables, IDA PMID:12237128
- ZHX3: enables, IDA PMID:12659632
- ZIC1: enables, TAS PMID:8542595; ISS; IEA
- ZIC2: enables, ISS
- ZIC3: enables, IDA PMID:17764085; IEA
- ZIM2: enables, NAS PMID:34673265
- ZKSCAN3: enables, IDA PMID:23434374
- ZKSCAN5: enables, NAS PMID:10585779
- ZNF117: enables, NAS PMID:2023909
- ZNF133: enables, TAS PMID:9278146; IEA
- ZNF148 (zinc finger protein 148): enables, IBA; IEA
- ZNF155: enables, NAS PMID:34673265
- ZNF174: enables, IDA PMID:7673192
- ZNF175: enables, TAS PMID:8838321
- ZNF214: enables, NAS PMID:34673265
- ZNF215: enables, NAS PMID:10762538
- ZNF217: enables, TAS PMID:9671742
- ZNF219: enables, IDA PMID:14621294; IDA PMID:19549071
- ZNF22: enables, NAS PMID:34673265
- ZNF222: enables, NAS PMID:34673265
- ZNF223: enables, NAS PMID:34673265
- ZNF230: enables, NAS PMID:34673265
- ZNF233: enables, NAS PMID:34673265
- ZNF234: enables, NAS PMID:34673265
- ZNF235: enables, NAS PMID:34673265
- ZNF263: enables, TAS PMID:9256059
- ZNF268 (zinc finger protein 268): enables, NAS PMID:11311945
- ZNF281: enables, IDA PMID:10448078; IEA
- ZNF282: enables, NAS PMID:34673265; IBA
- ZNF285: enables, NAS PMID:34673265
- ZNF329: enables, NAS PMID:34673265
- ZNF33A (zinc finger protein 33A): enables, NAS PMID:8464732
- ZNF35: enables, IDA PMID:1572646
- ZNF367: enables, IDA PMID:15344908
- ZNF37A: enables, NAS PMID:8464732
- ZNF410: enables, IDA (part of positive regulation of transcription by RNA polymerase II; occurs in erythroid lineage cell; has input CHD4; directly positively regulates transcription corepressor activity) PMID:33859416
- ZNF414: enables, NAS PMID:34673265
- ZNF438 (zinc finger protein 438): enables, IDA PMID:17669267
- ZNF45: enables, NAS PMID:34673265
- ZNF469: enables, NAS PMID:34673265
- ZNF511: enables, NAS PMID:34673265
- ZNF512: enables, NAS PMID:34673265
- ZNF532 (zinc finger protein 532): enables, NAS PMID:34673265
- ZNF542P: enables, NAS PMID:34673265
- ZNF576: enables, NAS PMID:34673265
- ZNF592: enables, NAS PMID:34673265
- ZNF639: enables, IDA PMID:16182284; IBA
- ZNF654: enables, NAS PMID:34673265
- ZNF687 (zinc finger protein 687): enables, NAS PMID:34673265
- ZNF688: enables, NAS PMID:34673265
- ZNF702P: enables, NAS PMID:34673265
- ZNF746: enables, IDA (has input PPARGC1A) PMID:21376232
- ZNF775: enables, NAS PMID:34673265
- ZNF777: enables, NAS PMID:34673265
- ZNF781: enables, NAS PMID:34673265
- ZNF783: enables, NAS PMID:34673265; IBA
- ZNF800: enables, NAS PMID:34673265
- ZNF818P: enables, NAS PMID:34673265
- ZNF826P: enables, NAS PMID:34673265
- ZNF833P: enables, NAS PMID:34673265
- ZNF861P: enables, NAS PMID:34673265
- ZNF90: enables, NAS PMID:2023909
- ZNF91: enables, NAS PMID:2023909
- ZNF92: enables, NAS PMID:2023909
- ZNF93: enables, NAS PMID:2023909
- ZSCAN26: enables, NAS PMID:1569959

Genes annotated directly: enables, IEA; IBA (10):
HSF2, FOXN3, HSF4, HSFX1, HSF5, HSFX3, HSFY1, FOXN4, HSFX4, MYRFL

Genes annotated directly: enables, IEA (234):
ALX1, ALX4, ASCL2, BACH2, BARHL2, BARX2, BATF2, BMAL1, CARF, CEBPD, CEBPE, CEBPG, CREB3L1, CREB3L2, CREB3L3, CREB3L4, CREBRF, CREBZF, CREM, DACH1, DBP, E2F6, EBF1, EBF2, EBF3,
EBF4, EHF, ELF4, ELF5, EOMES, EPAS1, ERF, ERFL, ERG, ESR2, ESRRG, ETV2, ETV3, ETV3L, ETV4, ETV7, FEV, FOSB, FOXB1, FOXB2, FOXC2, FOXD4L1, FOXD4L3, FOXD4L4, FOXD4L5,
FOXD4L6, FOXF1, FOXG1, FOXI2, FOXI3, FOXJ2, FOXJ3, FOXL3, FOXN1, FOXO3B, FOXO6, FOXP1, FOXP4, FOXQ1, FOXR1, FOXR2, GMEB1, GRHL3, GSX1, GSX2, HAND1, HAND2, HELT, HES6, HIF3A,
HLF, HOXA1, HOXA13, HOXA2, HOXA3, HOXA4, HOXA6, HOXA7, HOXB1, HOXB2, HOXB3, HOXB4, HOXB5, HOXB6, HOXB8, HOXC4, HOXC6, HOXC8, HOXD1, HOXD10, HOXD3, HOXD4, HOXD8, INSM2, IRF5,
IRF7, IRF8, JDP2, JUNB, JUND, KLF15, KLF16, KLF5, KLF7, LBX1, MAF, MAFB, MAFF, MESP2, MGA, MITF, MSGN1, MYB, MYC, MYCL, MYOD1, MYPOP, MYT1L, NEUROG3, NFATC3,
NFATC4, NFIB, NFILZ, NFX1, NFXL1, NKX2-2, NKX2-4, NKX6-1, NOBOX, NR1D1, NR1D2, NR1H2, NR1H3, NR1I2, NR2C1, NR2E1, NR2E3, NR4A1, NR4A2, NR4A3, NR5A1, NR6A1, NRF1, NRL, OLIG2,
ONECUT1, ONECUT2, ONECUT3, OTX1, OTX2, PAX5, PBX2, PBX3, PBX4, PGR, PITX3, POU2F1, POU2F3, POU4F1, POU4F2, POU5F2, PRDM16, PURA, PURB, RARB, RELB, RFX1, RFX4, RFX5, RFX6,
RFX7, RFX8, RREB1, RXRB, RXRG, SATB1, SATB2, SCX, SIX4, SNAI3, SOHLH1, SOHLH2, SOX17, SOX18, SOX30, SOX8, SPDEF, SPIB, SPIC, SPZ1, SREBF2, SRY, TBX10, TBX15, TBX18,
TBX19, TBX2, TBX20, TBX21, TBX22, TBX3, TBX4, TBX6, TCF21, TEF, TFAP2A, TFAP2D, TFAP2E, TFCP2L1, TLX1, TLX2, TLX3, TWIST1, UBP1, USF1, VAX1, YY1, ZBTB16, ZBTB7B, ZKSCAN2,
ZNF202, ZNF24, ZNF322, ZNF341, ZNF416, ZNF418, ZNF628, ZNF75CP, ZNF816

Genes annotated directly: enables, IBA (68):
- BCL11A (BCL11 transcription factor A)
- BCL11B (BCL11 transcription factor B)
- CDX4 (caudal type homeobox 4)
- E4F1 (E4F transcription factor 1)
- FEZF1 (FEZ family zinc finger 1)
- GFI1 (growth factor independent 1 transcriptional repressor)
- GPBP1 (GC-rich promoter binding protein 1)
- GPBP1L1 (GC-rich promoter binding protein 1 like 1)
- GTF2I (general transcription factor IIi)
- HOXA9 (homeobox A9)
- HOXB9 (homeobox B9)
- HOXC9 (homeobox C9)
- IKZF1 (IKAROS family zinc finger 1)
- IKZF5 (IKAROS family zinc finger 5)
- MAX (MYC associated transcriptional regulator X)
- MNX1 (motor neuron and pancreas homeobox 1)
- PKNOX2 (PBX/knotted 1 homeobox 2)
- POGZ (pogo transposable element derived with ZNF domain)
- PRDM11 (PR/SET domain 11)
- PRDM5 (PR/SET domain 5)
- THAP1 (THAP domain containing 1)
- ZBED3 (zinc finger BED-type containing 3)
- ZBTB24 (zinc finger and BTB domain containing 24)
- ZBTB48 (zinc finger and BTB domain containing 48)
- ZFP64 (ZFP64 zinc finger protein)
- ZNF212 (zinc finger protein 212)
- ZNF296 (zinc finger protein 296)
- ZNF335 (zinc finger protein 335)
- ZNF350 (zinc finger protein 350)
- ZNF358 (zinc finger protein 358)
- ZNF362 (zinc finger protein 362)
- ZNF366 (zinc finger protein 366)
- ZNF382 (zinc finger protein 382)
- ZNF383 (zinc finger protein 383)
- ZNF395 (zinc finger protein 395)
- ZNF407 (zinc finger protein 407)
- ZNF462 (zinc finger protein 462)
- ZNF497 (zinc finger protein 497)
- ZNF501 (zinc finger protein 501)
- ZNF507 (zinc finger protein 507)
- ZNF513 (zinc finger protein 513)
- ZNF524 (zinc finger protein 524)
- ZNF525 (zinc finger protein 525)
- ZNF564 (zinc finger protein 564)
- ZNF567 (zinc finger protein 567)
- ZNF581 (zinc finger protein 581)
- ZNF613 (zinc finger protein 613)
- ZNF649 (zinc finger protein 649)
- ZNF660 (zinc finger protein 660)
- ZNF662 (zinc finger protein 662)
- ZNF667 (zinc finger protein 667)
- ZNF671 (zinc finger protein 671)
- ZNF683 (zinc finger protein 683)
- ZNF691 (zinc finger protein 691)
- ZNF692 (zinc finger protein 692)
- ZNF704 (zinc finger protein 704)
- ZNF707 (zinc finger protein 707)
- ZNF708 (zinc finger protein 708)
- ZNF710 (zinc finger protein 710)
- ZNF726 (zinc finger protein 726)
- ZNF738 (zinc finger protein 738)
- ZNF740 (zinc finger protein 740)
- ZNF763 (zinc finger protein 763)
- ZNF821 (zinc finger protein 821)
- ZNF827 (zinc finger protein 827)
- ZNF835 (zinc finger protein 835)
- ZNF865 (zinc finger protein 865)
- ZUP1 (zinc finger containing ubiquitin peptidase 1)

Genes annotated directly: enables, IEA; ISS (13):
- PITX1 (paired like homeodomain 1)
- ARNT2 (aryl hydrocarbon receptor nuclear translocator 2)
- BACH1 (BTB domain and CNC homolog 1)
- IRF6 (interferon regulatory factor 6)
- RORB (RAR related orphan receptor B)
- RARG (retinoic acid receptor gamma)
- RORC (RAR related orphan receptor C)
- ESRRB (estrogen related receptor beta)
- IRF4 (interferon regulatory factor 4)
- FOXL1 (forkhead box L1)
- FOXD3 (forkhead box D3)
- MEOX1 (mesenchyme homeobox 1)
- RFX2 (regulatory factor X2)

Genes annotated directly: enables, ISS; IEA (6):
DMBX1, HOXD13, SOX10, SOX11, SOX21, ZSCAN10

Shown not to apply (3):
- STAT1 : enables, IDA PMID:10820245
- TBX1 (T-box transcription factor 1)
- SOX4 : enables, IDA PMID:26291311

Complexes and other annotated entities (20):
- Hypoxia-inducible transcription factor complex, HIF1: enables, IDA PMID:30429208
- Hypoxia-inducible transcription factor complex, HIF2: enables, IDA PMID:30429208
- MYC-MAX transcriptional activator complex: enables, IDA PMID:8425218
- PPARgamma-NCOA1 activated nuclear receptor complex: enables, IDA PMID:16373399
- SIN3A histone deacetylase complex, ES cell-specific variant: enables, NAS PMID:22865885
- SMAD1-SMAD4 complex: enables, IDA PMID:9389648
- SMAD2-SMAD3-SMAD4 complex: enables, NAS PMID:35359452
- SMAD2-SMAD4 complex: enables, NAS PMID:15350224
- STAT1 homodimer: enables, NAS PMID:9630226
- STAT1/STAT3 complex: enables, NAS PMID:24058793
- STAT1/STAT4 complex: enables, NAS PMID:24058793
- STAT2/STAT6 complex: enables, NAS PMID:24058793
- STAT3 homodimer: enables, NAS PMID:15864272
- STAT3/STAT4 complex: enables, NAS PMID:24058793
- STAT3/STAT5A complex: enables, NAS PMID:24058793
- STAT3/STAT5B complex: enables, NAS PMID:24058793
- STAT4 homodimer: enables, NAS PMID:15864272
- STAT5A/STAT5B complex: enables, NAS PMID:24058793
- STAT6 homodimer: enables, NAS PMID:22000020
- TP63-TP73, transcription regulatory complex: enables, NAS PMID:24983500
